LMF2 (Homo sapiens): relations recorded in curated interaction databases

LMF2 interacts with A4GNT (BioGRID) [PMID 26186194]; ACAD9 (BioGRID) [PMID 32877691]; AKAP1 (BioGRID) [PMID 34079125]; APP (BioGRID) [PMID 21244100]; ARF6 (BioGRID) [PMID 34079125]; ARSL (BioGRID) [PMID 33961781]; ATP1B4 (BioGRID) [PMID 26186194]; ATP2A1 (BioGRID) [PMID 34079125]; B3GAT1 (BioGRID) [PMID 34079125]; CA9 (BioGRID) [PMID 28692057]; CALCOCO2 (IntAct/BioGRID) [PMID 25416956]; CANX (IntAct/BioGRID) [PMID 29568061]; CCDC47 (BioGRID) [PMID 35271311]; CEACAM8 (BioGRID) [PMID 33961781]; CFTR (IntAct) [PMID 26618866]; CHRNA4 (BioGRID) [PMID 33961781]; CHRNB2 (BioGRID) [PMID 33961781]; CHRNB4 (BioGRID) [PMID 33961781]; CKAP4 (BioGRID) [PMID 34079125]; CLEC16A (BioGRID) [PMID 36538041]; CLPP (BioGRID) [PMID 32628020]; COIL (BioGRID) [PMID 34079125]; CRELD1 (BioGRID) [PMID 33961781]; CRLF2 (BioGRID) [PMID 33961781]; CUL3 (BioGRID) [PMID 35563538].
LMF2 interacts with CYSRT1 (IntAct/BioGRID) [PMID 32296183]; DAPK1 (IntAct/BioGRID) [PMID 29513927]; DPM2 (BioGRID) [PMID 33961781]; ELOVL5 (BioGRID) [PMID 34079125]; EMD (BioGRID) [PMID 34079125]; ENPP6 (BioGRID) [PMID 26186194, 33961781]; FBXO2 (BioGRID) [PMID 33961781]; FBXO6 (BioGRID) [PMID 22268729]; FUT3 (BioGRID) [PMID 33961781]; GABRE (IntAct/BioGRID) [PMID 26186194, 28514442, 33961781]; GJA1 (BioGRID) [PMID 34079125]; GRIA3 (IntAct/BioGRID) [PMID 28514442, 33961781]; GRIN2A (BioGRID) [PMID 33961781]; HFE (BioGRID) [PMID 33961781]; HMOX2 (IntAct/BioGRID) [PMID 26186194, 28514442, 33961781]; HSCB (IntAct/BioGRID) [PMID 28380382]; HSD17B11 (BioGRID) [PMID 34079125]; HSD3B7 (BioGRID) [PMID 34079125]; HTR3A (IntAct/BioGRID) [PMID 28514442, 33961781]; HTR3B (BioGRID) [PMID 33961781]; HTR3C (BioGRID) [PMID 26186194, 33961781]; IGFBP1 (IntAct/BioGRID) [PMID 28514442, 33961781]; IL17RC (BioGRID) [PMID 33961781]; INS (BioGRID) [PMID 32457219]; KIR2DS3 (BioGRID) [PMID 33961781].
LMF2 interacts with KRT31 (IntAct/BioGRID) [PMID 25416956]; KRT40 (IntAct/BioGRID) [PMID 25416956]; KRTAP10-3 (BioGRID) [PMID 25416956]; KRTAP10-8 (IntAct/BioGRID) [PMID 32296183]; LAMP1 (BioGRID) [PMID 34079125]; LAMP3 (BioGRID) [PMID 34079125]; LAMTOR1 (BioGRID) [PMID 34079125]; LMBR1L (BioGRID) [PMID 31073040]; LMNB1 (BioGRID) [PMID 34079125]; LNPK (BioGRID) [PMID 34079125]; LRRC55 (BioGRID) [PMID 33961781]; LRRC59 (BioGRID) [PMID 34079125]; LRRK2 (IntAct) [PMID 31046837]; MARCKS (BioGRID) [PMID 34079125]; MFAP4 (BioGRID) [PMID 33961781]; MPPE1 (IntAct/BioGRID) [PMID 28514442, 33961781]; MTCH1 (BioGRID) [PMID 32877691]; NCEH1 (IntAct/BioGRID) [PMID 28514442, 33961781]; NHLRC3 (BioGRID) [PMID 33961781]; OTULINL (BioGRID) [PMID 31056421]; P2RX5 (BioGRID) [PMID 33961781]; PEX3 (BioGRID) [PMID 34079125]; PLA2G10 (IntAct/BioGRID) [PMID 28514442, 33961781]; PLEKHA4 (BioGRID) [PMID 31091453]; PNLDC1 (IntAct/BioGRID) [PMID 28514442, 33961781].
LMF2 interacts with PRKN (BioGRID) [PMID 35256949]; PXMP2 (BioGRID) [PMID 34079125]; RAB5C (BioGRID) [PMID 34079125]; RAB9A (BioGRID) [PMID 34079125]; REEP5 (BioGRID) [PMID 34079125]; RMDN3 (BioGRID) [PMID 32877691]; RNF4 (BioGRID) [PMID 29180619]; RPN1 (BioGRID) [PMID 32788342, 34079125]; RPN2 (BioGRID) [PMID 34079125]; RPS6KA1 (BioGRID) [PMID 31678930]; RPS6KA3 (BioGRID) [PMID 31678930]; SCGB2A1 (BioGRID) [PMID 33961781]; SEC61B (BioGRID) [PMID 34079125]; SEC62 (BioGRID) [PMID 34079125]; SEMA7A (IntAct/BioGRID) [PMID 28514442, 33961781]; SLC22A9 (BioGRID) [PMID 33961781]; SLC25A51 (BioGRID) [PMID 32877691]; SSR1 (BioGRID) [PMID 34079125]; ST14 (BioGRID) [PMID 33961781]; ST3GAL2 (BioGRID) [PMID 33961781]; STIM1 (BioGRID) [PMID 34079125]; STS (BioGRID) [PMID 33961781]; SVOPL (BioGRID) [PMID 33961781]; SYT3 (IntAct/BioGRID) [PMID 28514442, 33961781]; SYVN1 (BioGRID) [PMID 31056421].
LMF2 interacts with TCTN2 (IntAct/BioGRID) [PMID 26638075, 28514442, 33961781]; TCTN3 (IntAct/BioGRID) [PMID 26638075]; TGOLN2 (BioGRID) [PMID 35696571]; TMEM106B (BioGRID) [PMID 33545068]; TMPRSS13 (BioGRID) [PMID 33961781]; TMT1A (BioGRID) [PMID 34079125]; TRIM67 (BioGRID) [PMID 36215168]; UPK1A (IntAct/BioGRID) [PMID 28514442]; VNN2 (IntAct/BioGRID) [PMID 28514442, 33961781]; ZACN (BioGRID) [PMID 26186194]; ZRANB1 (BioGRID) [PMID 35944360].